# slow endocytic recycling (GO:0032458)

Organism: Homo sapiens
Source: miEAA, GO Annotations indirect mature

microRNAs (24):
- hsa-miR-1301-3p
- hsa-miR-141-5p
- hsa-miR-186-5p
- hsa-miR-30e-5p
- hsa-miR-3136-5p
- hsa-miR-335-5p
- hsa-miR-3613-5p
- hsa-miR-378a-5p
- hsa-miR-423-3p
- hsa-miR-423-5p
- hsa-miR-4439
- hsa-miR-4494
- hsa-miR-4513
- hsa-miR-4691-5p
- hsa-miR-4705
- hsa-miR-499b-5p
- hsa-miR-5193
- hsa-miR-660-3p
- hsa-miR-6749-3p
- hsa-miR-6792-3p
- hsa-miR-6855-3p
- hsa-miR-6857-3p
- hsa-miR-7-5p
- hsa-miR-93-5p
